Organism: Rattus norvegicus
Source: Rat Genome Database disease ontology annotations
Evidence codes: ISO sequence orthology

Genes annotated directly (4):
- Amt (aminomethyltransferase): ISO from ClinVar PMID:10873393
- Gcsh: ISO from ClinVar PMID:25741868
- Gldc: ISO from OMIM; ISO from ClinVar PMID:10873393
- Pcdh19 (protocadherin 19): ISO from ClinVar PMID:28492532

Disease: glycine encephalopathy 1
A glycine encephalopathy that has material basis in homozygous or compound heterozygous mutation in the GLDC gene, a member of the mitochondrial glycine cleavage system that encodes the P protein, on chromosome 9p24.
Identifier: DOID:0070616
Synonyms: GCE1
Parent terms: is a glycine encephalopathy
